GO term: prolactin secretion
Species: Macaca mulatta
Database: Gene Ontology annotations
Description: The regulated release of prolactin, a peptide hormone that stimulates lactation, from secretory granules in the anterior pituitary.
Identifier: GO:0070459
Parent terms: is a protein secretion; is a peptide hormone secretion
Aspect: biological process
Evidence codes: ISS sequence or structural similarity

Genes annotated directly (1):
- VIP (vasoactive intestinal peptide): involved in, ISS
